Organism: Mus musculus
Source: Rat Genome Database Pathway Ontology annotations
Evidence codes: ISO sequence orthology; TAS traceable author statement

Genes annotated directly (8):
- Cyp11a1 (cytochrome P450, family 11, subfamily a, polypeptide 1): ISO PMID:17926129
- Cyp11b1 (cytochrome P450, family 11, subfamily b, polypeptide 1): ISO PMID:15583024
- Cyp11b2 (cytochrome P450, family 11, subfamily b, polypeptide 2): ISO PMID:15583024
- Cyp21a1 (cytochrome P450, family 21, subfamily a, polypeptide 1): TAS PMID:15583024
- Fdx1 (ferredoxin 1): ISO PMID:18821018
- Fdxr (ferredoxin reductase): ISO PMID:18821018
- Por (cytochrome p450 oxidoreductase): ISO PMID:17926129
- Star (steroidogenic acute regulatory protein): ISO PMID:18821018

Pathway: aldosterone biosynthetic pathway
Those metabolic reactions involved in the synthesis of aldosterone, a C21 mineralocorticoid produced in the outer zone, the zona glomerulosa, of the adrenal cortex from cholesterol as the precursor. It plays important roles in the regulation of water and salt balance.
Identifier: PW:0000773
Parent terms: is a mineralocorticoid biosynthetic pathway
